ethanolamine ammonia-lyase complex
Escherichia coli K-12, Gene Ontology annotations

An enzyme complex that catalyzes the breakdown of ethanolamine to form acetaldehyde and ammonia.

Identifier: GO:0009350
Parent terms: is a intracellular protein-containing complex; is a catalytic complex
Aspect: cellular component
Evidence codes: IBA biological aspect of ancestor; IDA direct assay; IEA electronic annotation; IMP mutant phenotype; IPI physical interaction

Genes annotated directly (2):
- eutB (ethanolamine ammonia-lyase subunit alpha): part of, IDA PMID:19762342; IPI PMID:29797764; IMP PMID:6376700; IBA; 1 more
- eutC (ethanolamine ammonia-lyase subunit beta): part of, IDA PMID:19762342; IPI PMID:29797764; IMP PMID:6376700; IBA; 1 more
